Regulator (lncRNA or gene): UCA1 (urothelial cancer associated 1)
Species: Homo sapiens
Database: LncTarD

Positively regulated targets (56):
- ZEB1 (zinc finger E-box binding homeobox 1): Malignant glioma, ceRNA(miR-204-5p), cell migration(+);cell invasion(+);epithelial to mesenchymal transition(+); Urinary bladder cancer, epithelial to mesenchymal transition(+); PMID 30107990, 26544536
- SOX2 (SRY-box transcription factor 2): Cervical cancer, ceRNA(miR-122-5p), cell proliferation(+);cell invasion(+);cell migration(+);apoptosis process(-); PMID 34053467
- TERT (telomerase reverse transcriptase): Liver cancer, cell growth(+); PMID 26513297
- CDK6 (cyclin dependent kinase 6): Glioblastoma, ceRNA(miR-193a), PI3K/AKT signaling pathway(-);MAPK signaling pathway(-);Notch signaling pathway(-);cell survival(-);apoptosis process(+);cell migration(-);cell migration(-); Adrenocortical cancer, ceRNA(miR-298), cell proliferation(+);apoptosis process(-);cell growth(+); PMID 31111564, 30935924
- HULC (hepatocellular carcinoma up-regulated long non-coding RNA): Liver cancer, DNA methylation, tumor malignant transformation(+); PMID 26347501
- SNAI1 (snail family transcriptional repressor 1): Gastric cancer, cell invasion(+);cell migration(+); PMID 28075173
- ABCB1 (ATP binding cassette subfamily B member 1): Ovarian cancer, ceRNA(miR-129), chemoresistance(+); Chronic myeloid leukemia, ceRNA(miR-16), chemoresistance(+); PMID 29777711, 27854515
- HIF1A (hypoxia inducible factor 1 subunit alpha): Breast cancer, ceRNA(miR-18a), chemoresistance(+); PMID 27629141
- CDK2 (cyclin dependent kinase 2): Cervical cancer, chemoresistance(+);apoptosis process(-); Hepatocellular carcinoma, epigenetic regulation, cell growth(+);cell cycle phase transition (G1/S)(+); PMID 28414550, 27009634
- HMGB1 (high mobility group box 1): Lung cancer, ceRNA(miR-193a), cell proliferation(+);cell migration(+); PMID 29355524
- HOXB3 (homeobox B3): Melanoma, ceRNA(miR-28-5p), cell proliferation(+);cell migration(+); PMID 30988802
- YAP1 (Yes1 associated transcriptional regulator): Breast cancer, ceRNA(miR-18a), chemoresistance(+); PMID 29408336
- ZEB2 (zinc finger E-box binding homeobox 2): Gastric cancer, ceRNA(miR-203), cell metastasis(+); Urinary bladder cancer, epithelial to mesenchymal transition(+); Esophageal cancer, ceRNA(miR-498), cell proliferation(+);cell invasion(+);epithelial to mesenchymal transition(+); PMID 30464170, 26544536, 31387451
- SP3 (Sp3 transcription factor): Colorectal cancer, ceRNA(miR-495), cell proliferation(+);cell invasion(+);cell migration(+);angiogenesis(+);epithelial to mesenchymal transition(+); PMID 33961855
- SOX4 (SRY-box transcription factor 4): Esophageal cancer, ceRNA(miR-204), cell proliferation(+); PMID 27667646
- SF1 (splicing factor 1): Oral squamous cell carcinoma, ceRNA(miR-184), cell proliferation(+);chemoresistance(+); PMID 29125238
- IL6R (interleukin 6 receptor): Multiple myeloma, ceRNA(miR-331-3p), cell proliferation(+);apoptosis process(-);cell growth(+);JAK2/STAT3 signaling pathway(+); Multiple myeloma, ceRNA(miR-331-3p), cell proliferation(+);JAK2/STAT3 signaling pathway(+); PMID 31773675, 32621182
- AKT1 (AKT serine/threonine kinase 1): Breast cancer, chemoresistance(+);cell cycle(+);apoptosis process(-);PI3K/AKT signaling pathway(+); PMID 30628639
- MIR206 (microRNA 206): Atherosclerosis, sponge, cancer progression(+); PMID 30633352
- HGF (hepatocyte growth factor): Multiple myeloma, ceRNA(miR-1271-5p), cell viability(+);cell migration(+);apoptosis process(-); PMID 31356563
- CCND2 (cyclin D2): Cystitis glandularis, ceRNA(miR-204), cell proliferation(+);cell migration(+);cell viability(+); PMID 30999112
- TGFbeta1: Tongue cancer, cell invasion(-);epithelial to mesenchymal transition(-); PMID 30635938
- FOXM1 (forkhead box M1): Melanoma, ceRNA(miR-507), cell proliferation(+);cell invasion(+); PMID 27389544
- SIRT1 (sirtuin 1): Acute myeloid leukemia, ceRNA(miR-204), cell proliferation(+);apoptosis process(-); PMID 31916649
- WNT6 (Wnt family member 6): Urinary bladder cancer, chemoresistance(+);WNT signaling pathway(+); PMID 24495014
- NRF2: Non-small cell lung cancer, ceRNA(miR-495), chemoresistance(+); PMID 31583720
- JAG1 (jagged canonical Notch ligand 1): Tongue cancer, ceRNA(miR-124), cell invasion(-);epithelial to mesenchymal transition(-); PMID 30635938
- MYO6 (myosin VI): Colorectal cancer, ceRNA(miR-143), cell proliferation(+);cell migration(+); PMID 31955010
- BCL2 (BCL2 apoptosis regulator): Prostate cancer, ceRNA(miR-184), cell viability(+);cell motility(+); Gastric cancer, chemoresistance(+);apoptosis process(-); PMID 28209917, 27056384
- STAT3 (signal transducer and activator of transcription 3): Urinary bladder cancer, glucose metabolic process(+); PMID 24890811, 30134946
- GLS2 (glutaminase 2): Urinary bladder cancer, ceRNA(miR-16), glutamine metabolic process(+); PMID 26373319
- CTNNB1 (catenin beta 1): Liver cancer, chromatin looping;enhancer, tumor malignant transformation(+); PMID 26347501
- CCR7 (C-C motif chemokine receptor 7): Tongue squamous cell carcinoma, ceRNA(miR-138-5p), cell proliferation(+);cell migration(+);cell invasion(+);cancer progression(+); PMID 32749849
- FGFR1 (fibroblast growth factor receptor 1): Hepatocellular carcinoma, ceRNA(miR-216b), cell growth(+);cell metastasis(+); PMID 25760077
- MYC (MYC proto-oncogene, bHLH transcription factor): Anaplastic thyroid carcinoma, ceRNA(miR-135a), cell proliferation(+); Liver cancer, transcriptional regulation, cell growth(+); PMID 30015867, 26513297
- HK2 (hexokinase 2): Acute myeloid leukemia, ceRNA(miR-125a), chemoresistance(+);glucose metabolic process(+); Urinary bladder cancer, glucose metabolic process(+); PMID 29663500, 24890811, 30134946
- VEGFC (vascular endothelial growth factor C): Diabetic retinopathy, ceRNA(miR-624-3p), cell proliferation(+);cell migration(+);angiogenesis(+); PMID 34137197
- SNCA (synuclein alpha): Parkinson's disease, tumorigenesis(+);cancer progression(+); PMID 30536337
- CCND1 (cyclin D1): Gastric cancer, transcriptional regulation, cell proliferation(+); Malignant glioma, cell proliferation(+);cell cycle(+);prognosis(-); PMID 28569779, 28105536
- CDC42 (cell division cycle 42): Colorectal cancer, ceRNA(miR-18a), chemosensitivity(+); Colorectal cancer, ceRNA(miR-182), chemosensitivity(+); PMID 31262449
- BRD4 (bromodomain containing 4): Papillary thyroid carcinoma, ceRNA(miR-204), cell proliferation(+); Ulcerative colitis, ceRNA(miR-331-3p), apoptosis process(+);cell injury(+); PMID 30015945, 34140798
- VIM (vimentin): Gastric cancer, cell invasion(+);cell migration(+); PMID 28075173
- MAPK1 (mitogen-activated protein kinase 1): Lung cancer, cell proliferation(+);cell migration(+);cell invasion(+);apoptosis process(-); Lung cancer, cell proliferation(+);cell migration(+);cell invasion(+); PMID 30556875, 30468471
- KIF20A (kinesin family member 20A): Cervical cancer, ceRNA(miR-204), cell proliferation(+);cell invasion(+); PMID 32835591
- HNRNPA2B1 (heterogeneous nuclear ribonucleoprotein A2/B1): Pancreatic ductal adenocarcinoma, interact with protein, cell proliferation(+);cell growth(+); PMID 30949406
- miR-196a-5p: Urinary bladder cancer, chemoresistance(+); PMID 27591936
- SP1 (Sp1 transcription factor): Colorectal cancer, ceRNA(miR-495), cell proliferation(+);cell invasion(+);cell migration(+);angiogenesis(+);epithelial to mesenchymal transition(+); PMID 33961855
- MMP14 (matrix metallopeptidase 14): Epithelial ovarian cancer, ceRNA(miR-485-5p), cell metastasis(-); PMID 26867765
- CREB1 (cAMP responsive element binding protein 1): Urinary bladder cancer, cell cycle(+);PI3K/AKT signaling pathway(+); Colorectal cancer, ceRNA(miR-204-5p), chemoresistance(+);cell proliferation(+); PMID 22285928, 27046651; Breast cancer, phosphorylated, chemoresistance(+);cell cycle(+);apoptosis process(-);PI3K/AKT signaling pathway(+); PMID 30628639
- NR2C2 (nuclear receptor subfamily 2 group C member 2): Malignant glioma, ceRNA(miR-627-5p), cell proliferation(+);cell invasion(+);cell migration(+); PMID 30518750
- ARL2 (ARF like GTPase 2): Urinary bladder cancer, ceRNA(miR-195), cell growth(+);mitochondrial function(+); PMID 29130995
- PKM (pyruvate kinase M1/2): Liver cancer, transcriptional regulation, cell growth(+); PMID 27167190
- CXCR4 (C-X-C motif chemokine receptor 4): Prostate cancer, ceRNA(miR-204), cell proliferation(+);cell invasion(-);cancer progression(+); PMID 30940776
- PPP1R13L (protein phosphatase 1 regulatory subunit 13 like): Malignant glioma, ceRNA(miR-182-5p), cell proliferation(+);cell migration(+); PMID 28137422
- FSCN1 (fascin actin-bundling protein 1): Urinary bladder cancer, ceRNA(miR-145), cell migration(+);cell invasion(+); PMID 26544536
- PIM1 (Pim-1 proto-oncogene, serine/threonine kinase): Liver cancer, epigenetic regulation, cell growth(+); PMID 27167190

Negatively regulated targets (28):
- TJP1 (tight junction protein 1): Gastric cancer, cell invasion(+);cell migration(+); PMID 28075173
- miR-185-5p: Melanoma, sponge, cell motility(+);WNT/beta-catenin signaling pathway(+);epithelial to mesenchymal transition(+); Colon cancer, cell invasion(+);cell migration(+);epithelial to mesenchymal transition(+);tumorigenesis(+); PMID 30144501, 31989667
- SPRY1 (sprouty RTK signaling antagonist 1): Gastric cancer, cell proliferation(+);cell migration(+);cell cycle(+); PMID 31689615
- PARP1 (poly(ADP-ribose) polymerase 1): Gastric cancer, chemoresistance(+);apoptosis process(-); PMID 27056384
- miR-185-5: Non-small cell lung cancer, cell autophagy(-);cell growth(-); PMID 31106532
- miR-26a: Atherosclerosis, sponge, cell proliferation(+);apoptosis process(-); Gastric cancer, sponge, cell proliferation(+);cell invasion(+);apoptosis process(-); PMID 29908280, 31272462
- GRK2 (G protein-coupled receptor kinase 2): Gastric cancer, interact with protein, cell metastasis(+); PMID 28843497
- BMP-2: Osteoporosis, cell proliferation(-);cell differentiation(-);BMP-2/(Smad1/5/8) signaling pathway(+); PMID 31486475
- MIR182 (microRNA 182): Osteosarcoma, cell proliferation(+);cell migration(+);cell invasion(+); PMID 30481751
- MIR15A (microRNA 15a): Thyroid cancer, sponge, cell growth(+);cell proliferation(+);epithelial to mesenchymal transition(+); PMID 31062608
- miR-193a-3p: Lung cancer, sponse, cell proliferation;cell invasion;cell metastasis;apoptosis process; PMID 30417217
- MIR122 (microRNA 122): Malignant glioma, sponge, cell proliferation(+);cell migration(+);cell invasion(+); PMID 28548636; Intrahepatic cholangiocarcinoma, interact with protein, cell proliferation(+);cell invasion(+); PMID 31258634
- MIR144 (microRNA 144): Lung cancer, sponge, cell proliferation(+);cell metastasis(+); PMID 28762326
- CASP3 (caspase 3): Cervical cancer, chemoresistance(+);apoptosis process(-);cell proliferation(+); PMID 28414550
- miR-138: Lung cancer, sponge, cell proliferation(-);cell migration(-);cell invasion(-); PMID 32767514
- CDKN1A (cyclin dependent kinase inhibitor 1A): Gallbladder cancer, histone modification, cancer progression(+); Urinary bladder cancer, epigenetic regulation, cell proliferation(+); Cervical cancer, chemoresistance(+);cell proliferation(+); Renal cell carcinoma, histone modification, cell proliferation(+); Breast cancer, interact with protein, chemoresistance(+);cell cycle(+);apoptosis process(-);PI3K/AKT signaling pathway(+); Gastric cancer, cell proliferation(+);cell migration(+);cell cycle(+); PMID 28624787, 24993775, 28414550, 28466784, 30628639, 31689615
- MIR495 (microRNA 495): Renal cell carcinoma, sponge, cell proliferation(+); PMID 28466784
- miR-27b-3p: Gastric cancer, chemoresistance(+); PMID 27694794
- MIR193A (microRNA 193a): Lung cancer, sponge, cell proliferation(-);cell migration(-);cell invasion(-); PMID 32767514; Gastric cancer, sponge, cell proliferation(+);cell invasion(+);apoptosis process(-); PMID 31272462
- MIR200C (microRNA 200c): Hemangioma, transcriptional regulation, cell growth(-);cell migration(-);cell invasion(-);WNT/beta-catenin signaling pathway(+); PMID 30898646
- CDKN1B (cyclin dependent kinase inhibitor 1B): Colorectal cancer, cell proliferation(+); Breast cancer, interact with protein, cell growth(+); Hepatocellular carcinoma, histone modification, cell growth(+);tumorigenesis(+); Pancreatic cancer, cell proliferation(+); Urinary bladder cancer, chemoresistance(+); PMID 29948578, 24457952, 27009634, 27562722, 27591936
- MIR18A (microRNA 18a): Breast cancer, sponge, chemoresistance(+); PMID 28416841
- miR-613: Leukemia, sponge, PI3K/AKT signaling pathway(+);chemoresistance(+);cell viability(+);cell cycle(+);cell invasion(+);apoptosis process(-); PMID 33969374
- MIR214 (microRNA 214): Gastric cancer, sponge, cell proliferation(+);cell invasion(+);apoptosis process(-); PMID 31272462
- miR-204-5p: Osteoarthritis, cell survival(+); PMID 29207643
- MIR26B (microRNA 26b): Gastric cancer, sponge, cell proliferation(+);cell invasion(+);apoptosis process(-); PMID 31272462
- miR-135a: Pancreatic cancer, sponge, cell growth(-);cell metastasis(-); PMID 28315290
- SMARCA4 (SWI/SNF related BAF chromatin remodeling complex subunit ATPase 4): Urinary bladder cancer, interact with protein, cell proliferation(+); PMID 24993775

Targets reported both ways (7):
- ATG5 (autophagy related 5): Squamous cell carcinoma, cell proliferation(-);apoptosis process(+); Squamous cell carcinoma, cell proliferation(+);apoptosis process(-); PMID 30362538
- CDH1 (cadherin 1): Gallbladder cancer, histone modification, cancer progression(+); Gastric cancer, cell invasion(+);cell migration(+); Prostate cancer, ceRNA(miR-296-3p);histone modification, tumorigenesis(+);cell metastasis(+); PMID 28624787, 28075173, 32805084
- KRAS (KRas proto-oncogene, GTPase): Colorectal cancer, cell metastasis(+); Pancreatic ductal adenocarcinoma, ceRNA(miR-590-3p), cell proliferation(+);cell growth(+); PMID 29948578, 30949406
- LC3-II: Squamous cell carcinoma, cell proliferation(-);apoptosis process(+); Squamous cell carcinoma, cell proliferation(+);apoptosis process(-); PMID 30362538
- MIR143 (microRNA 143): Lung cancer, cell proliferation(+);cell migration(+);cell invasion(+); Breast cancer, sponge, cell growth(+);apoptosis process(+); Urinary bladder cancer, glucose metabolic process(+); PMID 30556875, 26439035, 24890811, 30134946
- MTOR (mechanistic target of rapamycin kinase): Colorectal cancer, cell proliferation(+);cell metastasis(+);epithelial to mesenchymal transition(+); Urinary bladder cancer, glucose metabolic process(+); PMID 29948578, 24890811, 30134946
- p62: Squamous cell carcinoma, cell proliferation(-);apoptosis process(+); Squamous cell carcinoma, cell proliferation(+);apoptosis process(-); PMID 30362538

Targets, other relation (2):
- EZH2 (enhancer of zeste 2 polycomb repressive complex 2 subunit): Gallbladder cancer, interact with protein, cancer progression(+); Gastric cancer, interact with protein, cell proliferation(+); Hepatocellular carcinoma, interact with protein, cell growth(+);cell cycle phase transition (G1/S)(+); PMID 28624787, 28569779, 27009634
- TP53 (tumor protein p53): Liver cancer, interact with protein;mutation(N340Q/L344R), cell growth(+); PMID 27167190
